MEAN CORPUSCULAR HEMOGLOBIN CONCENTRATION
Homo sapiens, Enrichr library GWAS Catalog 2025

Set type: genes mapped to variants associated with a trait
Resource: https://www.ebi.ac.uk/gwas

Genes (221):
TRIM6-TRIM34, SWAP70, UBE2L3, PDIA2, SOX6, BRDT, ACTB, PAK2, VSTM4, LSM14A, NPRL3, SH2B3, EHBP1L1, SLC20A2, GCDH, CA1, PFKM, RAB11A, ABO, GLMP, LRRC37A2, CCT3, ZDHHC19, TMEM17, TNPO1,
MPG, PGAP6, EBF1, TRIM68, COBLL1, ATP11B, IL1RN, TF, NFKB1, ARL17A, GYPB, TRIM58, RNF182, SLC25A26, PTPRC, ARK2N, DENND4A, SMIM1, APOC1, ALAS2, MYB, CTDSPL2, GNAT3, PPP1R16A, HSPA8,
CDH1, HDGFL2, HACD3, KCTD17, EIF2AK4, ARMH4, PLCB1, ANAPC10, MIDEAS, ERFE, PPP1R21, NDOR1, ZNF800, H2AX, TFR2, VHLL, SOX7, RAB10, HBG2, ELL, CYRIB, FAM234A, SIGLEC5, ARL2BP, PGS1,
ACSBG1, SMIM19, UBTF, PYCR3, OR52K2, RMI2, BNIP3L, SLC4A1, MTDH, CNNM2, EPB41, DNAJC13, LUC7L, NKX3-1, PTPN6, MACF1, GFI1B, FADS1, ABCC5, MAP2K7, SMOX, OTUD4, HBA2, BET1L, GALNT2,
FAM222B, NKD2, ASCC2, SYCE2, KCNN4, HBQ1, TRIM34, SLC35D2, FCHO2, THRB, BGLAP, HFE, ABCA7, HECTD4, ODF4, PIEZO1, MYD88, TMCC2, ZBTB35, PFAS, THBS3, RUSF1, TRIM10, CHURC1-FNTB, HAUS8,
SEPTIN4, APOA5, SPTB, MRPL22, ITGB5, TSACC, CDKN2A, RHD, AKAP13, HBA1, H1-6, IQCJ-SCHIP1, NHLRC4, HBS1L, CAPN15, SMG5, IGDCC4, CD36, SLC14A1, ZPR1, SLC25A37, ATP6V1G3, TMEM50A, ANK1, PPCDC,
PAQR6, CTDSP1, SPTA1, RAB8A, MYO9B, RSRP1, ZNF853, KNTC1, SLC12A7, HBB, KLF1, RNPEPL1, SLC40A1, UBE2R2, NOL9, ZEB2, HAMP, POLR2A, HBD, MEAK7, ITSN1, WIPI1, PABPC4, ALDH2, GCKR,
WIPI2, PSMB5, TMEM79, SMG9, STIMATE-MUSTN1, HLA-B, RHAG, EGFR, FNTB, PIGQ, TENT5C, OXSR1, MARCHF8, GIPC2, CLMP, VPS13A, TSPAN32, NFE2, EGF, PDCD5, DPP8, TMPRSS6, RIC8A, ZFPM1, RHCE,
CCND3, HBE1, CUX2, B3GNT2, STIMATE, HBG1, IL27, ATP2B4, MAX, CA3, CDT1, SLC9A4, ACOXL, HBZ, GMPR, CHEK2, ABCC1, AXIN1, TFRC, HCAR1, HDAC9
